Relations of Homo sapiens DR1 in curated interaction databases, through Pathway Commons

DR1 interacts with ACTB (BioGRID) [PMID 35271311]; ACTR6 (BioGRID) [PMID 33961781]; ADAMTS6 (BIND) [PMID 15893730]; ANXA8 (IntAct) [PMID 32814053]; APC (BIND) [PMID 15893730]; APEX1 (BioGRID) [PMID 34079125]; APP (IntAct) [PMID 32814053]; ARIH1 (BioGRID) [PMID 22863883]; ARIH2 (BioGRID) [PMID 35831314]; ARPC1B (BioGRID) [PMID 22863883]; ASCL4 (IntAct) [PMID 32814053]; ATXN7 (BioGRID) [PMID 24981860]; AUNIP (IntAct) [PMID 32814053]; BAG6 (IntAct) [PMID 32814053]; BAHD1 (IntAct) [PMID 32814053]; BMI1 (IntAct) [PMID 34316702]; BNIP1 (BIND) [PMID 15893730]; BRD8 (BIND) [PMID 15893730]; BTF3 (BioGRID) [PMID 33644029]; BTF3L4 (BioGRID) [PMID 22863883]; C14orf93 (IntAct) [PMID 32814053]; C16orf87 (BioGRID) [PMID 33961781]; C19orf33 (BioGRID) [PMID 35831314]; C1QTNF2 (BIND) [PMID 15893730]; C8orf48 (IntAct) [PMID 32814053].
DR1 interacts with CAMK2A (BIND) [PMID 15893730]; CBLB (IntAct) [PMID 32814053]; CCNB1 (BIND) [PMID 15893730]; CCNO (BIND) [PMID 15893730]; CDK7 (BIND) [PMID 15893730]; CENPA (BioGRID) [PMID 34079125]; CEP162 (IntAct/BioGRID) [PMID 26638075]; CFAP100 (IntAct) [PMID 32814053]; CIT (BioGRID) [PMID 31586073]; COPS3 (BioGRID) [PMID 26344197]; CREB1 (BioGRID) [PMID 22939629]; CSF2 (BIND) [PMID 15893730]; CSNK1D (IntAct) [PMID 32814053]; DBNL (BioGRID) [PMID 22863883]; DCAF8 (IntAct) [PMID 32814053]; DDA1 (BioGRID) [PMID 37689310]; DMAP1 (BioGRID) [PMID 33961781]; DNMT3L (BioGRID) [PMID 24952347]; DPF1 (IntAct) [PMID 32814053]; DPP9 (IntAct) [PMID 32814053]; DRAP1 (BIND/IntAct/BioGRID) [PMID 8608938, 8972183, 11461703, 15574413, 18692475, 18838386 and 9 more]; DUSP1 (BIND) [PMID 15893730]; DYRK2 (IntAct) [PMID 32707033]; EDC4 (BioGRID) [PMID 24981860]; EGR1 (BIND) [PMID 15893730].
DR1 interacts with ELAVL1 (BioGRID) [PMID 19322201]; EMILIN1 (IntAct) [PMID 32814053]; ERCC8 (BIND) [PMID 15893730]; FAM117B (IntAct) [PMID 32814053]; FAM98C (IntAct) [PMID 32814053]; FAM9A (IntAct) [PMID 32814053]; FGF1 (BIND) [PMID 15893730]; FGFR4 (BIND) [PMID 15893730]; FOXD1 (BIND) [PMID 15893730]; FST (BIND) [PMID 15893730]; GALNT10 (BIND) [PMID 15893730]; GK (BioGRID) [PMID 33961781]; GLRX (BIND) [PMID 15893730]; GMPPA (IntAct) [PMID 32814053]; GOLGA2P5 (IntAct) [PMID 32814053]; GOPC (BioGRID) [PMID 22863883]; GPSM3 (IntAct) [PMID 32814053]; H3-5 (IntAct) [PMID 32814053]; H4C1 (BioGRID) [PMID 30804502]; H4C11 (BioGRID) [PMID 30804502]; H4C12 (BioGRID) [PMID 30804502]; H4C13 (BioGRID) [PMID 30804502]; H4C14 (BioGRID) [PMID 30804502]; H4C15 (BioGRID) [PMID 30804502]; H4C16 (BioGRID) [PMID 30804502].
DR1 interacts with H4C2 (BioGRID) [PMID 30804502]; H4C3 (BioGRID) [PMID 30804502]; H4C4 (BioGRID) [PMID 30804502]; H4C5 (BioGRID) [PMID 30804502]; H4C6 (BioGRID) [PMID 30804502]; H4C8 (BioGRID) [PMID 30804502]; H4C9 (BioGRID) [PMID 30804502]; HAVCR1 (BIND) [PMID 15893730]; HCFC1 (BioGRID) [PMID 35831314]; HDAC3 (BIND) [PMID 15893730]; HES4 (IntAct) [PMID 32814053]; HSF1 (BioGRID) [PMID 22863883]; IK (IntAct) [PMID 32814053]; IL3 (BIND) [PMID 15893730]; IL4 (BIND) [PMID 15893730]; IL5 (BIND) [PMID 15893730]; IL9 (BIND) [PMID 15893730]; IPO11 (BioGRID) [PMID 22863883]; IRF1 (BIND) [PMID 15893730]; JADE3 (IntAct) [PMID 32814053]; KAT14 (BioGRID) [PMID 33961781]; KAT2A (BioGRID) [PMID 18838386, 24981860, 33961781]; KAT2B (BioGRID) [PMID 18838386, 24981860, 33961781]; KLF15 (IntAct) [PMID 32814053]; LARP4B (IntAct) [PMID 32814053].
DR1 interacts with LPIN1 (IntAct) [PMID 32814053]; LRSAM1 (BioGRID) [PMID 22863883]; MAGEC3 (IntAct) [PMID 32814053]; MAP3K1 (BIND) [PMID 15893730]; MAP3K7 (BioGRID) [PMID 18838386]; MAX (BIND) [PMID 12808131]; MBIP (IntAct/BioGRID) [PMID 18838386, 26186194, 28514442, 33961781]; METTL1 (BioGRID) [PMID 22863883]; MIER1 (BioGRID) [PMID 33961781]; MKRN2 (IntAct) [PMID 32814053]; MLC1 (IntAct) [PMID 32814053]; MPC2 (IntAct) [PMID 32814053]; MSX2 (BIND) [PMID 15893730]; MTMR2 (BioGRID) [PMID 35271311]; MYC (IntAct) [PMID 32814053]; NFIL3 (BioGRID/HPRD) [PMID 8836190]; NFYC (IntAct/BioGRID) [PMID 20936779, 26344197, 32296183]; NPLOC4 (BioGRID) [PMID 22863883]; NPM1 (BIND) [PMID 15893730]; NUP43 (BioGRID) [PMID 37689310]; NVL (IntAct) [PMID 32814053]; P4HA2 (BIND) [PMID 15893730]; PARD6B (IntAct/BioGRID) [PMID 26496610]; PARP1 (BioGRID) [PMID 35271311]; PBX4 (IntAct) [PMID 32814053].
DR1 interacts with PCDHGA7 (BIND) [PMID 15893730]; PDLIM4 (BIND) [PMID 15893730]; PHF19 (IntAct) [PMID 32814053]; POLE3 (IntAct/BioGRID/HPRD) [PMID 16189514, 25416956, 31515488, 32296183, 35831314]; POLR2E (IntAct) [PMID 32814053]; POU4F3 (BIND) [PMID 15893730]; PRMT1 (IntAct) [PMID 32814053]; PSMC3 (BioGRID) [PMID 26186194]; RAD50 (BIND) [PMID 15893730]; RAI2 (IntAct) [PMID 32814053]; RHOBTB3 (BIND) [PMID 15893730]; RIGI (BioGRID) [PMID 32513696]; RNF183 (IntAct) [PMID 32814053]; RNF34 (IntAct) [PMID 32814053]; RPP25 (IntAct) [PMID 32814053]; RPS4X (IntAct) [PMID 32814053]; RUSC1 (IntAct) [PMID 32814053]; RUVBL2 (BioGRID) [PMID 35271311]; RYBP (IntAct) [PMID 32814053]; SAP30 (IntAct) [PMID 32814053]; SEM1 (IntAct) [PMID 32814053]; SGF29 (IntAct/BioGRID) [PMID 18838386, 20850016, 24981860, 26344197, 33961781]; SLC22A4 (BIND) [PMID 15893730]; SLC22A5 (BIND) [PMID 15893730]; SPATA22 (IntAct) [PMID 32814053].
DR1 interacts with SPMAP2 (IntAct) [PMID 32814053]; SPPL2B (IntAct) [PMID 32814053]; SRCAP (BioGRID) [PMID 33961781]; STRN4 (IntAct) [PMID 32814053]; SUPT20H (BioGRID) [PMID 24981860]; SUPT3H (BioGRID) [PMID 24981860]; SUPT7L (BioGRID) [PMID 24981860]; SYNCRIP (IntAct) [PMID 32814053]; TACO1 (IntAct) [PMID 32814053]; TADA1 (BioGRID) [PMID 24981860]; TADA2A (BioGRID) [PMID 18838386, 24981860, 33961781]; TADA2B (BioGRID) [PMID 24981860]; TADA3 (IntAct/BioGRID) [PMID 18838386, 26186194, 28514442, 33961781]; TAF1 (BIND) [PMID 12808131]; TAF10 (BioGRID) [PMID 24981860]; TAF7 (BIND) [PMID 15893730]; TAF9 (BioGRID) [PMID 24981860]; TAF9B (BioGRID) [PMID 24981860]; TBP (BIND/IntAct/BioGRID) [PMID 11461703, 18838386, 25416956, 31515488, 32296183, 35271311]; TCF7 (BIND) [PMID 15893730]; TIMM44 (IntAct) [PMID 32814053]; TRIM25 (BioGRID) [PMID 29117863]; TRRAP (BioGRID) [PMID 24981860]; TTLL12 (BioGRID) [PMID 22863883]; UBE3A (BioGRID) [PMID 22863883].
DR1 interacts with USP2 (IntAct) [PMID 32814053]; VHL (IntAct) [PMID 32814053]; VSX2 (IntAct) [PMID 32814053]; WDR5 (IntAct/BioGRID) [PMID 18838386, 26186194, 28514442, 33961781, 35831314]; XPO1 (BioGRID) [PMID 22833565]; YEATS2 (BioGRID) [PMID 18838386, 22939629, 33961781]; ZC2HC1C (IntAct) [PMID 32814053]; ZDHHC17 (IntAct/BioGRID) [PMID 24705354]; ZNF219 (IntAct) [PMID 32814053]; ZNF366 (BIND) [PMID 15893730]; ZNF488 (IntAct) [PMID 32814053]; ZNF581 (IntAct) [PMID 32814053]; ZNF829 (IntAct) [PMID 32814053]; ZSCAN1 (IntAct) [PMID 32814053]; ZSCAN22 (IntAct) [PMID 32814053]; ZZZ3 (BioGRID) [PMID 33961781].
DR1 is in a complex with DRAP1 (IntAct) [PMID 11461703, 14681455, 32238450]; KAT14 (IntAct/CORUM) [PMID 14681455, 18838386, 19103755, 19936620, 20562830, 22055187 and 1 more]; KAT2A (IntAct/CORUM) [PMID 14681455, 18838386, 19103755, 19936620, 20562830, 22055187 and 1 more]; KAT2B (IntAct) [PMID 14681455, 18838386, 19103755, 19936620, 20562830, 22055187 and 1 more]; MAP3K7 (CORUM) [PMID 18838386]; MBIP (IntAct/CORUM) [PMID 14681455, 18838386, 19103755, 19936620, 20562830, 22055187 and 1 more]; POLE3 (CORUM) [PMID 18838386]; POLE4 (CORUM) [PMID 18838386]; SGF29 (IntAct/CORUM) [PMID 14681455, 18838386, 19103755, 19936620, 20562830, 22055187 and 1 more]; TADA2A (IntAct/CORUM) [PMID 14681455, 18838386, 19103755, 19936620, 20562830, 22055187 and 1 more]; TADA3 (IntAct/CORUM) [PMID 14681455, 18838386, 19103755, 19936620, 20562830, 22055187 and 1 more]; UBAP2L (CORUM) [PMID 18838386]; WDR5 (IntAct/CORUM) [PMID 14681455, 18838386, 19103755, 19936620, 20562830, 22055187 and 1 more]; YEATS2 (IntAct/CORUM) [PMID 14681455, 18838386, 19103755, 19936620, 20562830, 22055187 and 1 more]; ZZZ3 (IntAct/CORUM) [PMID 14681455, 18838386, 19103755, 19936620, 20562830, 22055187 and 1 more].